Organism: Homo sapiens
Source: TransmiR v3, ChIP-seq

Level 1: binding at a predicted promoter (344):
hsa-mir-1302-3 hsa-mir-4471 hsa-mir-3193 hsa-mir-3183 hsa-mir-6529 hsa-mir-10395 hsa-mir-12119 hsa-mir-181b-1 hsa-mir-548c hsa-mir-6859-4 hsa-mir-11401 hsa-mir-4793 hsa-mir-4672 hsa-mir-4259 hsa-mir-3198-2 hsa-mir-6815 hsa-mir-6780b hsa-mir-3180-1 hsa-mir-638 hsa-mir-556 hsa-mir-6753 hsa-mir-7846 hsa-mir-4716 hsa-mir-5708 hsa-mir-3150b
hsa-mir-6754 hsa-mir-1234 hsa-mir-6823 hsa-mir-24-1 hsa-mir-4648 hsa-mir-584 hsa-mir-5694 hsa-mir-33b hsa-mir-5004 hsa-mir-4484 hsa-mir-7847 hsa-mir-12130 hsa-mir-4757 hsa-mir-4690 hsa-mir-5787 hsa-mir-4751 hsa-mir-7850 hsa-mir-125b-2 hsa-mir-6511a-2 hsa-mir-3168 hsa-mir-7849 hsa-mir-632 hsa-mir-4674 hsa-mir-548s hsa-mir-4737
hsa-mir-4505 hsa-mir-4304 hsa-mir-3184 hsa-mir-3940 hsa-mir-3151 hsa-mir-7151 hsa-mir-1184-1 hsa-mir-9986 hsa-mir-23b hsa-mir-335 hsa-mir-4472-2 hsa-mir-5002 hsa-mir-4790 hsa-mir-1258 hsa-mir-9902-2 hsa-mir-6515 hsa-mir-4429 hsa-mir-6863 hsa-mir-1233-1 hsa-mir-1301 hsa-mir-4632 hsa-mir-3155b hsa-mir-3174 hsa-mir-4440 hsa-mir-6796
hsa-mir-3621 hsa-mir-3164 hsa-mir-7112 hsa-mir-7155 hsa-mir-3180-4 hsa-mir-3143 hsa-mir-6081 hsa-mir-4746 hsa-mir-3936 hsa-mir-3158-2 hsa-mir-548u hsa-mir-3188 hsa-mir-4267 hsa-mir-8072 hsa-mir-3926-2 hsa-mir-548f-3 hsa-mir-3928 hsa-mir-5707 hsa-mir-6089-1 hsa-mir-4645 hsa-mir-4488 hsa-mir-340 hsa-mir-6080 hsa-mir-153-2 hsa-mir-4477a
hsa-mir-3913-1 hsa-mir-604 hsa-mir-6762 hsa-mir-181a-1 hsa-mir-9898 hsa-mir-4439 hsa-mir-4729 hsa-mir-6073 hsa-mir-6825 hsa-mir-6770-2 hsa-mir-554 hsa-mir-26b hsa-mir-548aa-2 hsa-mir-1271 hsa-mir-4784 hsa-mir-4298 hsa-mir-4258 hsa-mir-603 hsa-mir-4686 hsa-mir-6787 hsa-mir-601 hsa-mir-92b hsa-mir-3679 hsa-mir-7976 hsa-mir-4513
hsa-mir-4767 hsa-mir-6736 hsa-mir-1976 hsa-mir-4530 hsa-mir-3649 hsa-mir-4695 hsa-mir-5703 hsa-mir-12117 hsa-mir-5194 hsa-mir-1302-10 hsa-mir-4728 hsa-mir-4638 hsa-mir-5197 hsa-mir-99a hsa-mir-10397 hsa-mir-548v hsa-mir-6769a hsa-mir-5700 hsa-mir-4725 hsa-mir-4667 hsa-mir-1302-2 hsa-mir-203b hsa-mir-483 hsa-mir-4486 hsa-mir-4659a
hsa-mir-4503 hsa-mir-3692 hsa-mir-4660 hsa-mir-5087 hsa-mir-6813 hsa-mir-151b hsa-mir-3180-3 hsa-mir-3529 hsa-mir-10394 hsa-mir-7-1 hsa-mir-548o hsa-mir-4508 hsa-mir-1244-1 hsa-mir-1302-5 hsa-let-7c hsa-mir-613 hsa-mir-5690 hsa-mir-551b hsa-mir-330 hsa-mir-6504 hsa-mir-3155a hsa-mir-371b hsa-mir-649 hsa-mir-326 hsa-mir-5692c-2
hsa-mir-3972 hsa-mir-3925 hsa-mir-3678 hsa-mir-4654 hsa-mir-3159 hsa-mir-670 hsa-mir-8062 hsa-mir-5586 hsa-mir-12122 hsa-mir-550b-2 hsa-mir-4669 hsa-mir-378h hsa-mir-6829 hsa-mir-6773 hsa-mir-4712 hsa-mir-548al hsa-mir-1183 hsa-mir-6068 hsa-mir-6090 hsa-mir-6794 hsa-mir-4441 hsa-mir-4755 hsa-mir-10392 hsa-mir-3929 hsa-mir-587
hsa-mir-582 hsa-mir-6083 hsa-mir-365a hsa-mir-422a hsa-mir-10400 hsa-mir-12136 hsa-mir-486-1 hsa-mir-1205 hsa-mir-7113 hsa-mir-548b hsa-mir-3622b hsa-mir-7845 hsa-mir-9-3 hsa-mir-548ac hsa-mir-197 hsa-mir-6845 hsa-mir-1843 hsa-mir-3128 hsa-mir-181c hsa-mir-181d hsa-mir-3162 hsa-mir-4687 hsa-mir-7855 hsa-mir-3691 hsa-mir-6782
hsa-mir-6740 hsa-mir-23a hsa-mir-6777 hsa-mir-4284 hsa-mir-595 hsa-mir-3122 hsa-mir-146b hsa-mir-8075 hsa-mir-3661 hsa-mir-4425 hsa-mir-4678 hsa-mir-4520-2 hsa-mir-6881 hsa-mir-3688-2 hsa-mir-1538 hsa-mir-548d-2 hsa-mir-4514 hsa-mir-4256 hsa-mir-7854 hsa-mir-551a hsa-mir-4999 hsa-mir-4260 hsa-mir-3132 hsa-mir-10398 hsa-mir-191
hsa-mir-616 hsa-mir-1237 hsa-mir-5189 hsa-mir-3124 hsa-mir-1469 hsa-mir-6077 hsa-mir-149 hsa-mir-548z hsa-mir-193b hsa-mir-6859-2 hsa-mir-1206 hsa-mir-1910 hsa-mir-4691 hsa-mir-2467 hsa-mir-4494 hsa-mir-6132 hsa-mir-4748 hsa-mir-10396a hsa-mir-6757 hsa-mir-9-1 hsa-mir-555 hsa-mir-1277 hsa-mir-28 hsa-mir-7973-2 hsa-mir-550b-1
hsa-mir-3922 hsa-mir-548aw hsa-mir-26a-1 hsa-mir-125b-1 hsa-mir-5704 hsa-mir-3137 hsa-mir-6755 hsa-mir-5093 hsa-mir-4521 hsa-mir-5698 hsa-mir-760 hsa-mir-4794 hsa-mir-922 hsa-mir-6737 hsa-mir-663a hsa-mir-6810 hsa-mir-6793 hsa-mir-938 hsa-mir-4754 hsa-mir-320b-1 hsa-mir-1284 hsa-mir-3180-2 hsa-mir-1913 hsa-mir-5684 hsa-mir-9851
hsa-mir-210 hsa-mir-4668 hsa-mir-24-2 hsa-mir-10a hsa-mir-153-1 hsa-mir-27b hsa-mir-27a hsa-mir-568 hsa-mir-6730 hsa-mir-3675 hsa-mir-3686 hsa-mir-365b hsa-mir-6860 hsa-mir-12127 hsa-mir-1290 hsa-mir-3605 hsa-mir-5188 hsa-mir-9903 hsa-mir-4761 hsa-mir-3913-2 hsa-mir-11399 hsa-mir-5696 hsa-mir-7-3 hsa-mir-10526 hsa-mir-564
hsa-mir-4753 hsa-mir-1305 hsa-mir-4328 hsa-mir-12118 hsa-mir-12128 hsa-mir-5693 hsa-mir-3663 hsa-mir-7150 hsa-mir-425 hsa-mir-3178 hsa-mir-3196 hsa-mir-3190 hsa-mir-375 hsa-mir-6784 hsa-mir-1207 hsa-mir-3648-2 hsa-mir-4796 hsa-mir-661 hsa-mir-129-2

Level 2: binding at a promoter supported by high-throughput data (389):
hsa-let-7a-1, hsa-let-7a-2, hsa-let-7d, hsa-let-7e, hsa-let-7f-1, hsa-let-7g, hsa-let-7i, hsa-mir-100, hsa-mir-103a-1, hsa-mir-103a-2, hsa-mir-106b, hsa-mir-1178, hsa-mir-1180, hsa-mir-1204, hsa-mir-1226, hsa-mir-1227, hsa-mir-1236, hsa-mir-1243, hsa-mir-1248, hsa-mir-1253, hsa-mir-1254-1, hsa-mir-1255b-2, hsa-mir-125a, hsa-mir-1266, hsa-mir-1273c,
hsa-mir-1278, hsa-mir-1281, hsa-mir-1285-1, hsa-mir-1287, hsa-mir-1288, hsa-mir-1291, hsa-mir-1292, hsa-mir-1293, hsa-mir-1296, hsa-mir-1302-11, hsa-mir-1302-4, hsa-mir-1303, hsa-mir-1304, hsa-mir-1306, hsa-mir-1307, hsa-mir-1322, hsa-mir-1537, hsa-mir-1539, hsa-mir-15b, hsa-mir-16-2, hsa-mir-181a-2, hsa-mir-181b-2, hsa-mir-1825, hsa-mir-186, hsa-mir-1908,
hsa-mir-1914, hsa-mir-194-1, hsa-mir-196a-1, hsa-mir-200a, hsa-mir-200b, hsa-mir-203a, hsa-mir-21, hsa-mir-2110, hsa-mir-2116, hsa-mir-215, hsa-mir-2277, hsa-mir-2278, hsa-mir-25, hsa-mir-26a-2, hsa-mir-2909, hsa-mir-301a, hsa-mir-3064, hsa-mir-30b, hsa-mir-30c-1, hsa-mir-30d, hsa-mir-30e, hsa-mir-3115, hsa-mir-3121, hsa-mir-3126, hsa-mir-3127,
hsa-mir-3130-2, hsa-mir-3134, hsa-mir-3136, hsa-mir-3140, hsa-mir-3146, hsa-mir-3150a, hsa-mir-3153, hsa-mir-3157, hsa-mir-3158-1, hsa-mir-3160-1, hsa-mir-3163, hsa-mir-3165, hsa-mir-3173, hsa-mir-3176, hsa-mir-3177, hsa-mir-3179-1, hsa-mir-3179-4, hsa-mir-3181, hsa-mir-3189, hsa-mir-3192, hsa-mir-32, hsa-mir-320a, hsa-mir-320b-2, hsa-mir-324, hsa-mir-339,
hsa-mir-33a, hsa-mir-3607, hsa-mir-3610, hsa-mir-3611, hsa-mir-3614, hsa-mir-3615, hsa-mir-3618, hsa-mir-3651, hsa-mir-3652, hsa-mir-3654, hsa-mir-3655, hsa-mir-3656, hsa-mir-3662, hsa-mir-3664, hsa-mir-3677, hsa-mir-3680-1, hsa-mir-3680-2, hsa-mir-3684, hsa-mir-3909, hsa-mir-3912, hsa-mir-3916, hsa-mir-3939, hsa-mir-3941, hsa-mir-423, hsa-mir-4263,
hsa-mir-429, hsa-mir-4295, hsa-mir-4315-1, hsa-mir-4422, hsa-mir-4427, hsa-mir-4434, hsa-mir-4435-1, hsa-mir-4435-2, hsa-mir-4444-1, hsa-mir-4448, hsa-mir-4451, hsa-mir-4452, hsa-mir-4453, hsa-mir-4457, hsa-mir-4458, hsa-mir-4461, hsa-mir-4467, hsa-mir-4470, hsa-mir-4482, hsa-mir-4485, hsa-mir-4498, hsa-mir-449a, hsa-mir-449b, hsa-mir-449c, hsa-mir-4504,
hsa-mir-4506, hsa-mir-4511, hsa-mir-4512, hsa-mir-4515, hsa-mir-4519, hsa-mir-4523, hsa-mir-454, hsa-mir-455, hsa-mir-4633, hsa-mir-4639, hsa-mir-4640, hsa-mir-4641, hsa-mir-4642, hsa-mir-4644, hsa-mir-4646, hsa-mir-4651, hsa-mir-4653, hsa-mir-4655, hsa-mir-4657, hsa-mir-4663, hsa-mir-4673, hsa-mir-4677, hsa-mir-4680, hsa-mir-4685, hsa-mir-4706,
hsa-mir-4707, hsa-mir-4720, hsa-mir-4721, hsa-mir-4722, hsa-mir-4723, hsa-mir-4727, hsa-mir-4730, hsa-mir-4738, hsa-mir-4742, hsa-mir-4744, hsa-mir-4745, hsa-mir-4749, hsa-mir-4750, hsa-mir-4756, hsa-mir-4760, hsa-mir-4765, hsa-mir-4771-2, hsa-mir-4774, hsa-mir-4775, hsa-mir-4779, hsa-mir-4781, hsa-mir-4782, hsa-mir-4786, hsa-mir-4804, hsa-mir-499a,
hsa-mir-5000, hsa-mir-5001, hsa-mir-5009, hsa-mir-5010, hsa-mir-5047, hsa-mir-5089, hsa-mir-5090, hsa-mir-5091, hsa-mir-5094, hsa-mir-5187, hsa-mir-544b, hsa-mir-548a-3, hsa-mir-548ar, hsa-mir-548at, hsa-mir-548bb, hsa-mir-548d-1, hsa-mir-548e, hsa-mir-548l, hsa-mir-548o-2, hsa-mir-550a-1, hsa-mir-550a-2, hsa-mir-553, hsa-mir-558, hsa-mir-5581, hsa-mir-5582,
hsa-mir-5584, hsa-mir-5585, hsa-mir-5587, hsa-mir-559, hsa-mir-561, hsa-mir-562, hsa-mir-567, hsa-mir-5687, hsa-mir-569, hsa-mir-5692b, hsa-mir-5695, hsa-mir-5697, hsa-mir-5702, hsa-mir-5706, hsa-mir-576, hsa-mir-578, hsa-mir-579, hsa-mir-580, hsa-mir-583, hsa-mir-586, hsa-mir-588, hsa-mir-589, hsa-mir-590, hsa-mir-591, hsa-mir-593,
hsa-mir-597, hsa-mir-600, hsa-mir-6070, hsa-mir-6084, hsa-mir-609, hsa-mir-612, hsa-mir-6125, hsa-mir-6133, hsa-mir-614, hsa-mir-620, hsa-mir-621, hsa-mir-625, hsa-mir-626, hsa-mir-627, hsa-mir-628, hsa-mir-629, hsa-mir-630, hsa-mir-635, hsa-mir-636, hsa-mir-637, hsa-mir-640, hsa-mir-641, hsa-mir-643, hsa-mir-647, hsa-mir-6505,
hsa-mir-6508, hsa-mir-6511a-1, hsa-mir-6511b-2, hsa-mir-6512, hsa-mir-6514, hsa-mir-6516, hsa-mir-658, hsa-mir-659, hsa-mir-664a, hsa-mir-671, hsa-mir-6719, hsa-mir-6729, hsa-mir-6733, hsa-mir-6735, hsa-mir-6739, hsa-mir-6741, hsa-mir-6743, hsa-mir-6747, hsa-mir-6748, hsa-mir-6751, hsa-mir-6752, hsa-mir-6758, hsa-mir-6759, hsa-mir-6766, hsa-mir-6770-1,
hsa-mir-6770-3, hsa-mir-6775, hsa-mir-6776, hsa-mir-6778, hsa-mir-6780a, hsa-mir-6781, hsa-mir-6783, hsa-mir-6785, hsa-mir-6786, hsa-mir-6789, hsa-mir-6797, hsa-mir-6798, hsa-mir-6801, hsa-mir-6802, hsa-mir-6803, hsa-mir-6804, hsa-mir-6805, hsa-mir-6806, hsa-mir-6807, hsa-mir-6809, hsa-mir-6812, hsa-mir-6816, hsa-mir-6817, hsa-mir-6822, hsa-mir-6827,
hsa-mir-6831, hsa-mir-6832, hsa-mir-6834, hsa-mir-6837, hsa-mir-6838, hsa-mir-6840, hsa-mir-6842, hsa-mir-6843, hsa-mir-6844, hsa-mir-6846, hsa-mir-6847, hsa-mir-6848, hsa-mir-6849, hsa-mir-6850, hsa-mir-6851, hsa-mir-6852, hsa-mir-6853, hsa-mir-6854, hsa-mir-6855, hsa-mir-6856, hsa-mir-6857, hsa-mir-6859-1, hsa-mir-6859-3, hsa-mir-6861, hsa-mir-6862-1,
hsa-mir-6862-2, hsa-mir-6864, hsa-mir-6865, hsa-mir-6866, hsa-mir-6868, hsa-mir-6871, hsa-mir-6872, hsa-mir-6873, hsa-mir-6874, hsa-mir-6877, hsa-mir-6878, hsa-mir-6882, hsa-mir-6884, hsa-mir-6893, hsa-mir-7106, hsa-mir-7109, hsa-mir-7110, hsa-mir-7111, hsa-mir-7161, hsa-mir-761, hsa-mir-762, hsa-mir-765, hsa-mir-7705, hsa-mir-7851, hsa-mir-7974,
hsa-mir-8055, hsa-mir-8077, hsa-mir-8082, hsa-mir-8085, hsa-mir-8086, hsa-mir-877, hsa-mir-93, hsa-mir-933, hsa-mir-937, hsa-mir-939, hsa-mir-940, hsa-mir-943, hsa-mir-95, hsa-mir-99b

Transcription factor: CBX3 (chromobox 3)
